# Mesenchymal stem cell

Organism: Homo sapiens
Source: miEAA, Published cell specific mature

microRNAs (1):
- hsa-miR-6770-3p
